Organism: Mus musculus
Source: miEAA, NPInter precursor

microRNAs (2):
- mmu-mir-421
- mmu-mir-145a

microRNA set: NONMMUG038174
